formation of radial glial scaffolds
Macaca mulatta, Gene Ontology annotations

The formation of scaffolds from a radial glial cell. The scaffolds are used as a substrate for the radial migration of cells.

Identifier: GO:0021943
Parent terms: is a cell morphogenesis; part of hindbrain radial glia guided cell migration
Aspect: biological process
Evidence codes: IEA electronic annotation

Genes annotated directly (1):
- ARL13B (ADP ribosylation factor like GTPase 13B): involved in, IEA
